Disease: hearing loss, autosomal recessive 111
Species: Homo sapiens
Database: GenCC gene-disease validity submissions
Identifier: MONDO:0029142

Genes (1):
- MPZL2 (myelin protein zero like 2): definitive (autosomal recessive, Ambry Genetics); strong (autosomal recessive, Labcorp Genetics (formerly Invitae)) PMID:29961571 PMID:29982980; strong (autosomal recessive, PanelApp Australia) PMID:29961571 PMID:29982980
